Organism: Gallus gallus
Source: miRDB v6.0
Method: targets predicted by MirTarget, scored from 50 to 100; a score above 80 is most likely real

Predicted targets, score 80 to 90 (28):
- AHCYL2 (adenosylhomocysteinase like 2)
- ARMC8 (armadillo repeat containing 8)
- BMPR1A (bone morphogenetic protein receptor type 1A)
- BRIX1 (BRX1, biogenesis of ribosomes)
- CFC1 (cripto, FRL-1, cryptic family 1)
- CYP7A1 (cytochrome P450 family 7 subfamily A member 1)
- DIPK2A (divergent protein kinase domain 2A)
- DKK2 (dickkopf WNT signaling pathway inhibitor 2)
- ENTPD1 (ectonucleoside triphosphate diphosphohydrolase 1)
- ESRP2 (epithelial splicing regulatory protein 2)
- FAM155A (family with sequence similarity 155 member A)
- GTF3C3 (general transcription factor IIIC subunit 3)
- KRT8 (keratin 8)
- NR2E1 (nuclear receptor subfamily 2 group E member 1)
- NSDHL (NAD(P) dependent steroid dehydrogenase-like)
- PDPN (podoplanin)
- PIK3R1 (phosphoinositide-3-kinase regulatory subunit 1)
- PPM1L (protein phosphatase, Mg2+/Mn2+ dependent 1L)
- RCOR3 (REST corepressor 3)
- RHBDL3 (rhomboid like 3)
- SIAH1 (siah E3 ubiquitin protein ligase 1)
- SLC22A13 (solute carrier family 22 member 13)
- SLC25A43 (solute carrier family 25 member 43)
- SLX9 (SLX9 ribosome biogenesis factor)
- STRBP (spermatid perinuclear RNA binding protein)
- STRIP2 (striatin interacting protein 2)
- TAPT1 (transmembrane anterior posterior transformation 1)
- TMEM254 (transmembrane protein 254)

Predicted targets, score 90 to 100 (6):
- BCLAF3 (BCLAF1 and THRAP3 family member 3)
- BSG (basigin)
- ERBIN (erbb2 interacting protein)
- NR2C2 (nuclear receptor subfamily 2 group C member 2)
- MAEL (maelstrom spermatogenic transposon silencer)
- PIBF1 (progesterone immunomodulatory binding factor 1)

Transcript models since retired from RefSeq, score 80 or more (25):
- XM_015283672
- XM_015296149
- XM_015296509
- XM_015277610
- XM_015291331
- XM_015291327
- XM_015291334
- XM_015277606
- XM_015278701
- XM_015291332
- XM_015279424
- XM_015291330
- XM_015296511
- XM_015291329
- XM_015283671
- XM_015297494
- XM_015283670
- XM_015276240
- XM_015290295
- XM_015277608
- XM_015274672
- XM_015283677
- XM_015283668
- XM_015292417
- XM_015289205

microRNA: gga-miR-1775-3p
